Organism: Homo sapiens
Source: LncTarD

Positively regulated targets (1):
- CARM1 (coactivator associated arginine methyltransferase 1): Laryngeal squamous cell carcinoma, protien stability, cancer progression(+); PMID 30853182

Regulator (lncRNA or gene): ST7-AS1 (ST7 antisense RNA 1)
